GO term: oxidoreductase activity, acting on the aldehyde or oxo group of donors, NAD or NADP as acceptor
Species: Arabidopsis thaliana
Database: Gene Ontology annotations
Description: Catalysis of an oxidation-reduction (redox) reaction in which an aldehyde or ketone (oxo) group acts as a hydrogen or electron donor and reduces NAD or NADP.
Identifier: GO:0016620
Parent terms: is a oxidoreductase activity, acting on the aldehyde or oxo group of donors
Child terms with annotated genes: N-acetyl-gamma-glutamyl-phosphate reductase (NADP+) activity (1); 3-chloroallyl aldehyde dehydrogenase activity (2); aldehyde dehydrogenase [NAD(P)+] activity (15); aspartate-semialdehyde dehydrogenase (NADP+) activity (1); glutamate-5-semialdehyde dehydrogenase (NADP+) activity (2); methylmalonate-semialdehyde dehydrogenase (acylating, NAD+) activity (1); glutamyl-tRNA reductase (NADP+) activity (3); succinate-semialdehyde dehydrogenase [NAD(P)+] activity (1); cinnamoyl-CoA reductase (NADP+) activity (3); delta1-pyrroline-5-carboxylate synthetase (NADP+) activity (1); glyceraldehyde-3-phosphate dehydrogenase (phosphorylating, [NAD(P)+] ) activity (7); alcohol-forming very long-chain fatty acyl-CoA reductase (NADP+) activity (9); alcohol-forming long-chain fatty acyl-CoA reductase (NADP+) activity (9); glyceraldehyde-3-phosphate dehydrogenase (non-phosphorylating, [NAD(P)+] ) activity (2)
Aspect: molecular function
Evidence codes: IEA electronic annotation

Genes annotated directly: enables, IEA (18):
ALDH11A3, ALDH22A1, ALDH2B4, ALDH2B7, ALDH2C4, ALDH3F1, ALDH3H1, ALDH3I1, ALDH5F1, AT1G14810, AT2G19940, GAPA, GAPA-2, GAPB, GAPC1, GAPC2, GAPCP-1, GAPCP-2

Further genes annotated to more specific terms (23):
- ALDH10A8 (aldehyde dehydrogenase 10A8)
- ALDH10A9 (aldehyde dehydrogenase 10A9)
- ALDH12A1 (aldehyde dehydrogenase 12A1)
- ALDH6B2 (aldehyde dehydrogenase 6B2)
- ALDH7B4 (aldehyde dehydrogenase 7B4)
- AO4 (aldehyde oxidase 4)
- AT3G60060 (NAD(P)-binding Rossmann-fold superfamily protein)
- AT5G07080 (HXXXD-type acyl-transferase family protein)
- CCR1
- CCR2
- CER4 (Jojoba acyl CoA reductase-related male sterility protein)
- FAR1
- FAR4 (fatty acid reductase 4)
- FAR5 (fatty acid reductase 5)
- FAR6 (fatty acid reductase 6)
- FAR7 (fatty acid reductase 7)
- FAR8 (fatty acid reductase 8)
- HEMA1 (Glutamyl-tRNA reductase family protein)
- HEMA2 (Glutamyl-tRNA reductase family protein)
- HEMA3 (Glutamyl-tRNA reductase family protein)
- MS2
- P5CS1 (delta1-pyrroline-5-carboxylate synthase 1)
- P5CS2 (delta 1-pyrroline-5-carboxylate synthase 2)
